UGCG (Homo sapiens): relations recorded in MSigDB transcription factor motif sets

UGCG has its expression controlled by FOXO4; STAT5B; TCF3.